Organism: Mus musculus
Source: Alliance of Genome Resources disease annotations
Evidence codes: IEA electronic annotation

Associated genes (1):
- Flnb (filamin, beta): implicated via orthology, IEA based on FLNB (Hsa)

Disease: Larsen syndrome
A syndrome that is characterized by autosomal dominant inheritance of large-joint dislocations and characteristic craniofacial abnormalities.
Identifier: DOID:14764
Synonyms: dominant Larsen syndrome; Larsen syndrome, autosomal dominant; Larsen syndrome, dominant type; LRS
Parent terms: is a autosomal dominant disease; is a cleft palate; is a Joint Dislocations; is a Larsen Syndromes; is a Tooth Abnormalities; is a cleft lip
